periventricular nodular heterotopia
Homo sapiens, DISEASES (Jensen lab), knowledge channel; confidence from 1 to 5

A congenital nervous system abnormality characterized by non proper migration of neurons during the early development of the fetal brain.

Identifier: DOID:0050454
Synonyms: bilateral periventricular nodular heterotopia; BPNH; familial nodular heterotopia; familial nodular heterotopias; NHBP; Periventricular Heterotopia
Parent terms: is a congenital nervous system abnormality; is a Malformations of Cortical Development, Group II

Genes annotated directly (3):
- FLNA (filamin A): confidence 5, MedlinePlus
- NEDD4L (NEDD4 like E3 ubiquitin protein ligase): confidence 5, MedlinePlus
- ARFGEF2 (ARF guanine nucleotide exchange factor 2): confidence 5, MedlinePlus
